Organism: Mus musculus
Source: Mouse Genome Informatics, Mammalian Phenotype annotations of single-gene genotypes
Further genes annotated only to more specific terms: 1084

Genes whose perturbation gives this phenotype (11):
- Enpp1 (ectonucleotide pyrophosphatase/phosphodiesterase 1): Enpp1<asj>/Enpp1<asj> PMID:23798568
- Scg5 (secretogranin V): Scg5<tm1Led>/Scg5<tm1Led> PMID:12021197
- tm (tremulous): tm/tm PMID:14086174
- Mt3 (metallothionein 3): Mt3<tm1Rpa>/Mt3<tm1Rpa> PMID:9006971
- Dsel (dermatan sulfate epimerase-like): Dsel<tm1Mmac>/Dsel<tm1Mmac> PMID:22496542
- Ethe1 (ethylmalonic encephalopathy 1): Ethe1<tm1.1Zev>/Ethe1<tm1.1Zev> PMID:19136963
- Slc26a1 (solute carrier family 26 (sulfate transporter), member 1): Slc26a1<tm1Mark>/Slc26a1<tm1Mark> PMID:20160351
- Ttc7 (tetratricopeptide repeat domain 7): Ttc7<hea>/Ttc7<hea> PMID:15155459; Ttc7<fsn>/Ttc7<fsn> PMID:15155459
- Slc20a2 (solute carrier family 20, member 2): Slc20a2<tm1a(EUCOMM)Wtsi>/Slc20a2<tm1a(EUCOMM)Wtsi> PMID:26660102
- Slc13a4 (solute carrier family 13 (sodium/sulfate symporters), member 4): Slc13a4<tm1a(EUCOMM)Wtsi>/Slc13a4<tm1a(EUCOMM)Wtsi> PMID:26292834
- Slc12a1 (solute carrier family 12, member 1): Slc12a1<tm1Haca>/Slc12a1<tm1Haca> PMID:16807402

Phenotype: abnormal mineral level
any anomaly in the concentration of any inorganic substance that has importance in body functions
Identifier: MP:0000192
Parent terms: is a abnormal mineral homeostasis
Child terms with annotated genes: abnormal iron level (219); abnormal selenium level (4); abnormal copper level (14); abnormal circulating mineral level (1008); increased mineral level (675); decreased mineral level (440); abnormal milk mineral level (2); abnormal calcium level (356); abnormal phosphate level (286); abnormal sulfate level (3); abnormal zinc level (10); abnormal manganese level (1)
